# GOBP_REGULATION_OF_CELLULAR_RESPONSE_TO_HYPOXIA

Organism: Mus musculus
Source: MSigDB 2026.2.Mm, GO biological process

regulation of cellular response to hypoxia

Members (27):
Ajuba Chchd2 Commd1 Daxx Ddah1 Dnmt3a Drd1 Drd2 Egln1 Eno1 Ep300 Epha4 Grm5 Hyou1 Kcnk2 Kdm6a Map2k1 Nfe2l2 Nol3 Ogt Pik3cb Pink1 Rock2 Stat3 Tmbim6
Usp19 Vhl

Exact source: GO:1900037
